Organism: Xenopus tropicalis
Source: Gene Ontology annotations
Aspect: biological process
Evidence codes: IBA biological aspect of ancestor; IEA electronic annotation; ISS sequence or structural similarity

Genes annotated directly (4):
- olig2: acts upstream of or within, IEA
- sox10 (SRY-box 10): acts upstream of or within, ISS
- sox9 (SRY-box 9): involved in, IBA
- ptprz1 (protein tyrosine phosphatase, receptor type Z1): involved in, IBA

Further genes annotated to more specific terms (4):
- tenm4 (teneurin transmembrane protein 4)
- plp1 (proteolipid protein 1)
- myrf (myelin regulatory factor)
- gpm6b (glycoprotein M6B)

GO term: oligodendrocyte differentiation
The process in which a relatively unspecialized cell acquires the specialized features of an oligodendrocyte. An oligodendrocyte is a type of glial cell involved in myelinating the axons of neurons in the central nervous system.
Identifier: GO:0048709
Parent terms: is a glial cell differentiation; part of central nervous system development
Child terms with annotated genes: oligodendrocyte development (5); oligodendrocyte cell fate commitment (1)
